Kinase: BLVRA (biliverdin reductase A)
Organism: Homo sapiens
Source: KEA3, PhosphoSitePlus 2021 library
Content: substrates from PhosphoSitePlus

Substrates (2):
BLVRA, PRKCB
